# KLF15 (KLF transcription factor 15) (part 3 of 3)

Organism: Homo sapiens
Source: TFLink, small- and large-scale evidence

Targets, continued:
RAP1B, RAP1GAP, RAP1GAP2, RAP1GDS1, RAP2A, RAP2B, RAP2C, RAPGEF3, RAPGEF6, RAPGEFL1, RAPH1, RARA, RARB, RARG, RARS2, RASA1, RASA3, RASAL1, RASAL2, RASAL3, RASD1, RASD2, RASGEF1B, RASGEF1C, RASGRF2,
RASGRP2, RASGRP4, RASIP1, RASL10A, RASL11A, RASSF1, RASSF10, RASSF2, RASSF3, RASSF4, RASSF6, RASSF7, RASSF8, RAVER1, RAVER2, RB1, RB1CC1, RBBP4, RBBP5, RBBP6, RBBP7, RBBP8, RBBP9, RBCK1, RBFA,
RBFOX2, RBFOX3, RBIS, RBKS, RBL1, RBL2, RBM10, RBM11, RBM12, RBM14, RBM15, RBM19, RBM20, RBM22, RBM25, RBM28, RBM3, RBM33, RBM34, RBM38, RBM39, RBM42, RBM47, RBM48, RBM4B,
RBM6, RBM7, RBM8A, RBMS1, RBMX2, RBMXL1, RBP1, RBP3, RBP7, RBPJ, RBPMS, RBSN, RBX1, RC3H1, RC3H2, RCAN1, RCAN2, RCAN3, RCC1, RCC1L, RCC2, RCCD1, RCE1, RCHY1, RCL1,
RCN2, RCOR1, RCOR3, RDH10, RDH13, RDM1, RDX, RECQL, RECQL4, REEP4, REEP5, REEP6, REG4, RELCH, RELL1, RELL2, RELT, REPS1, RER1, RERE, RESF1, REST, RETREG1, RETREG2, RETREG3,
REV1, REV3L, REX1BD, REXO2, REXO4, REXO5, RFC1, RFC2, RFC5, RFESD, RFFL, RFLNA, RFNG, RFTN1, RFX1, RFX2, RFX3, RFX5, RFX7, RFXANK, RGCC, RGL1, RGL2, RGMA, RGMB,
RGS10, RGS12, RGS14, RGS16, RGS19, RGS20, RGS3, RGS5, RGS7, RGS7BP, RGS9, RHBDF1, RHBDF2, RHBDL1, RHBDL3, RHCE, RHEB, RHEBL1, RHO, RHOA, RHOBTB1, RHOBTB2, RHOBTB3, RHOC, RHOF,
RHOG, RHOQ, RHOT2, RHOV, RHPN1, RHPN2, RIBC1, RIBC2, RIC8A, RIC8B, RICTOR, RIF1, RILP, RILPL1, RILPL2, RIMKLA, RIMKLB, RIMOC1, RIMS3, RING1, RIOK1, RIOK3, RIOX1, RIOX2, RIPK1,
RIPK3, RIPK4, RIPOR1, RIPPLY2, RIT1, RLIG1, RLIM, RMC1, RMDN1, RMDN3, RMI1, RMI2, RMND1, RMND5A, RMND5B, RMP64, RNASE4, RNASEH1, RNASEH2B, RNASEK, RNASEK-C17orf49, RNASET2, RND1, RND2, RND3,
RNF103, RNF11, RNF111, RNF114, RNF115, RNF121, RNF122, RNF125, RNF126, RNF13, RNF130, RNF135, RNF138, RNF14, RNF141, RNF145, RNF149, RNF152, RNF157, RNF166, RNF167, RNF168, RNF169, RNF170, RNF182,
RNF185, RNF186, RNF187, RNF19A, RNF19B, RNF2, RNF207, RNF208, RNF213, RNF214, RNF215, RNF217, RNF220, RNF225, RNF24, RNF31, RNF32, RNF34, RNF38, RNF4, RNF40, RNF43, RNF44, RNF6, RNF7,
RNF8, RNFT1, RNFT2, RNGTT, RNH1, RNMT, RNPEP, RNPS1, RO60, ROBO3, ROCK1, ROCK2, ROGDI, ROMO1, ROR1, ROR2, RORA, RP2, RP9, RPA1, RPA3, RPAIN, RPAP2, RPAP3, RPE,
RPF2, RPGR, RPGRIP1L, RPH3AL, RPIA, RPL10, RPL12, RPL15, RPL18A, RPL22, RPL23, RPL26, RPL26L1, RPL27, RPL27A, RPL28, RPL29, RPL30, RPL31, RPL32, RPL34, RPL35, RPL36, RPL36A, RPL36A-HNRNPH2,
RPL37, RPL37A, RPL38, RPL39L, RPL4, RPL41, RPL5, RPL6, RPL7, RPL7A, RPL8, RPLP2, RPN1, RPN2, RPP14, RPP21, RPP25L, RPP30, RPP40, RPRD1A, RPRD2, RPRML, RPS11, RPS13, RPS14,
RPS15, RPS16, RPS17, RPS19, RPS19BP1, RPS2, RPS20, RPS24, RPS25, RPS27L, RPS3A, RPS4X, RPS6, RPS6KA1, RPS6KA2, RPS6KA3, RPS6KA4, RPS6KA5, RPS6KC1, RPS7, RPS8, RPS9, RPUSD1, RPUSD2, RPUSD3,
RPUSD4, RRAGA, RRAGB, RRAGC, RRAGD, RRAS, RRBP1, RRM1, RRM2, RRM2B, RRN3, RRP1, RRP12, RRP15, RRP7A, RRP8, RRP9, RRS1, RSAD2, RSBN1, RSBN1L, RSF1, RSKR, RSL1D1, RSL24D1,
RSPH1, RSPH3, RSPH9, RSPO1, RSPRY1, RSRC1, RSRC2, RSRP1, RSU1, RTEL1, RTEL1-TNFRSF6B, RTF1, RTF2, RTKN, RTKN2, RTL10, RTL5, RTL6, RTL8A, RTL8B, RTL8C, RTN2, RTN3, RTN4, RTN4R,
RTN4RL1, RTN4RL2, RTRAF, RUBCN, RUBCNL, RUFY1, RUFY3, RUMY1, RUNDC1, RUNDC3A, RUNDC3B, RUNX1, RUNX1T1, RUNX2, RUNX3, RUSC1, RUSF1, RUVBL1, RUVBL2, RWDD3, RXFP4, RXRA, RXRB, RXYLT1, RYR1,
S100A1, S100A10, S100A11, S100A13, S100A16, S100A4, S100A6, S100B, S100PBP, S1PR2, S1PR5, SAAL1, SAC3D1, SACK1B, SACK1D, SACK1E, SACK1G, SACK1H, SACM1L, SACS, SAE1, SALL1, SALL2, SAMD11, SAMD14,
SAMD3, SAMD4B, SAMD5, SAMD8, SAMD9, SAMHD1, SAMM50, SAMTOR, SANBR, SAP130, SAP30, SAP30L, SAPCD2, SAR1A, SAR1B, SARAF, SARDH, SARM1, SARNP, SARS1, SAT1, SAT2, SATB1, SATB2, SAXO1,
SAXO2, SAXO4, SAXO5, SAXO6, SAYSD1, SBF1, SBF2, SBK2, SBNO1, SBNO2, SBSN, SCAF1, SCAF11, SCAF4, SCAF8, SCAI, SCAMP1, SCAMP2, SCAMP3, SCAMP4, SCAMP5, SCAND1, SCAP, SCAPER, SCARA3,
SCARB1, SCARB2, SCCPDH, SCD, SCD5, SCFD1, SCFD2, SCG3, SCGB1D2, SCLY, SCMH1, SCML1, SCN1B, SCN3B, SCN4A, SCN4B, SCN8A, SCN9A, SCNM1, SCNN1G, SCO1, SCO2, SCOC, SCP2, SCPEP1,
SCRIB, SCRN3, SCUBE1, SCYL2, SCYL3, SDAD1, SDC1, SDC2, SDCBP, SDCBP2, SDCCAG8, SDE2, SDF4, SDHAF1, SDHAF2, SDHAF3, SDHAF4, SDHB, SDHC, SDHD, SDK1, SDK2, SDR39U1, SEC11A, SEC13,
SEC14L1, SEC22C, SEC23A, SEC23B, SEC23IP, SEC24C, SEC24D, SEC31A, SEC61A1, SEC61A2, SEC62, SEC63, SECISBP2, SECISBP2L, SEH1L, SEL1L2, SELENOF, SELENOH, SELENOI, SELENOK, SELENOM, SELENOO, SELENOS, SELENOW, SELL,
SEMA3B, SEMA3C, SEMA3F, SEMA3G, SEMA4B, SEMA4C, SEMA4D, SEMA4F, SEMA5B, SEMA6A, SEMA6C, SEMA7A, SENP1, SENP2, SENP5, SENP6, SENP7, SENP8, SEPHS1, SEPTIN1, SEPTIN10, SEPTIN11, SEPTIN2, SEPTIN3, SEPTIN4,
SEPTIN5, SEPTIN6, SEPTIN7, SEPTIN8, SEPTIN9, SERAC1, SERBP1, SERF2, SERGEF, SERHL2, SERINC3, SERINC4, SERINC5, SERP1, SERPINB5, SERPINB6, SERPINB8, SERPINE2, SERPING1, SERPINI1, SERTAD1, SERTAD2, SERTAD3, SERTM1, SESN1,
SESN2, SESN3, SESTD1, SET, SETD1A, SETD3, SETD4, SETD5, SETD9, SETDB1, SETDB2, SETMAR, SETX, SEZ6, SEZ6L2, SF1, SF3A1, SF3A2, SF3A3, SF3B2, SF3B4, SF3B5, SF3B6, SFI1, SFMBT2,
SFN, SFPQ, SFR1, SFRP5, SFSWAP, SFT2D1, SFT2D2, SFXN2, SFXN3, SFXN4, SFXN5, SGCA, SGK1, SGK2, SGK3, SGMS1, SGMS2, SGO1, SGO2, SGPP1, SGPP2, SGSH, SGSM3, SGTA, SGTB,
SH2B1, SH2B2, SH2B3, SH2D3A, SH2D3C, SH2D4A, SH2D5, SH2D6, SH2D7, SH3BGR, SH3BGRL2, SH3BGRL3, SH3BP1, SH3BP2, SH3BP4, SH3BP5, SH3D19, SH3GL2, SH3GLB1, SH3GLB2, SH3KBP1, SH3PXD2A, SH3PXD2B, SH3RF1, SH3YL1,
SHANK1, SHARPIN, SHBG, SHC1, SHC2, SHC4, SHCBP1, SHF, SHFL, SHISA4, SHISA5, SHISA8, SHKBP1, SHLD2, SHLD3, SHMT1, SHOC2, SHOX2, SHPK, SHPRH, SHQ1, SHTN1, SIAE, SIAH1, SIAH2,
SIDT2, SIGIRR, SIGMAR1, SIK2, SIL1, SIM1, SIM2, SIN3A, SIN3B, SINHCAF, SIPA1, SIPA1L1, SIPA1L3, SIRAL1, SIRAL2, SIRT1, SIRT2, SIRT3, SIRT4, SIRT5, SIRT6, SIRT7, SIVA1, SIX1, SIX2,
SIX4, SIX5, SKA1, SKA2, SKA3, SKAP2, SKI, SKIC2, SKIC3, SKIC8, SKIDA1, SKIL, SKP2, SLAIN2, SLBP, SLC10A3, SLC11A2, SLC12A2, SLC12A4, SLC12A5, SLC12A7, SLC12A9, SLC15A4, SLC16A1, SLC16A10,
SLC16A11, SLC16A13, SLC16A2, SLC16A3, SLC16A4, SLC16A5, SLC16A6, SLC16A7, SLC16A9, SLC17A7, SLC17A9, SLC18B1, SLC19A1, SLC19A2, SLC1A1, SLC1A2, SLC1A4, SLC1A5, SLC1A7, SLC20A1, SLC22A11, SLC22A15, SLC22A23, SLC22A31, SLC22A4,
SLC22A5, SLC23A2, SLC24A1, SLC24A4, SLC25A1, SLC25A10, SLC25A11, SLC25A13, SLC25A14, SLC25A15, SLC25A16, SLC25A17, SLC25A19, SLC25A20, SLC25A22, SLC25A23, SLC25A24, SLC25A25, SLC25A27, SLC25A28, SLC25A29, SLC25A30, SLC25A32, SLC25A33, SLC25A34,
SLC25A35, SLC25A36, SLC25A37, SLC25A39, SLC25A4, SLC25A40, SLC25A42, SLC25A44, SLC25A45, SLC25A48, SLC25A5, SLC25A51, SLC25A53, SLC25A6, SLC26A11, SLC26A5, SLC27A1, SLC27A3, SLC27A4, SLC27A5, SLC27A6, SLC28A3, SLC29A1, SLC29A2, SLC29A3,
SLC29A4, SLC2A1, SLC2A12, SLC2A4, SLC2A4RG, SLC2A8, SLC30A1, SLC30A10, SLC30A4, SLC30A5, SLC30A6, SLC30A7, SLC33A1, SLC35A1, SLC35A2, SLC35A4, SLC35A5, SLC35B1, SLC35B2, SLC35B3, SLC35C1, SLC35D1, SLC35E3, SLC35E4, SLC35F2,
SLC35F3, SLC35F5, SLC35F6, SLC35G2, SLC35H1, SLC36A1, SLC36A3, SLC37A1, SLC37A3, SLC38A1, SLC38A10, SLC38A11, SLC38A12, SLC38A2, SLC38A4, SLC38A6, SLC38A9, SLC39A1, SLC39A11, SLC39A13, SLC39A14, SLC39A2, SLC39A3, SLC39A4, SLC39A6,
SLC39A7, SLC3A2, SLC41A2, SLC41A3, SLC43A1, SLC44A1, SLC44A2, SLC44A3, SLC46A1, SLC48A1, SLC49A4, SLC4A11, SLC4A2, SLC4A3, SLC4A7, SLC4A8, SLC50A1, SLC52A1, SLC52A2, SLC5A3, SLC5A6, SLC61A1, SLC66A1, SLC66A2, SLC66A3,
SLC67A1, SLC68A1, SLC6A11, SLC6A12, SLC6A15, SLC6A17, SLC6A6, SLC6A8, SLC6A9, SLC71A1, SLC75A1, SLC7A1, SLC7A11, SLC7A2, SLC7A5, SLC7A7, SLC7A8, SLC8A2, SLC8B1, SLC9A1, SLC9A5, SLC9A6, SLC9A7, SLC9A8, SLC9B1,
SLC9D1, SLCO2A1, SLCO3A1, SLCO4A1, SLCO4C1, SLCO5A1, SLF2, SLFN11, SLPI, SLU7, SLX9, SMAD1, SMAD2, SMAD3, SMAD5, SMAD6, SMAD7, SMAP1, SMAP2, SMARCA2, SMARCA4, SMARCAD1, SMARCAL1, SMARCC1, SMARCC2,
SMARCD1, SMARCD2, SMARCD3, SMARCE1, SMC1A, SMC1B, SMC3, SMC4, SMC5, SMCR8, SMDT1, SMG1, SMG5, SMG6, SMG7, SMG8, SMG9, SMIM1, SMIM10L1, SMIM10L2A, SMIM10L2B, SMIM12, SMIM13, SMIM14, SMIM15,
SMIM20, SMIM24, SMIM29, SMIM30, SMIM7, SMIM8, SMNDC1, SMOC2, SMOX, SMPD1, SMPD2, SMPD3, SMPD4, SMS, SMTN, SMTNL2, SMU1, SMUG1, SMURF2, SMYD2, SMYD4, SMYD5, SNAI3, SNAP23, SNAP25,
SNAP29, SNAP47, SNAP91, SNAPC1, SNAPC2, SNAPC3, SNAPC5, SNAPIN, SNCA, SNCB, SND1, SNIP1, SNN, SNRNP200, SNRNP25, SNRNP40, SNRNP48, SNRNP70, SNRPA, SNRPA1, SNRPB, SNRPC, SNRPD2, SNRPD3, SNRPE,
SNRPG, SNTA1, SNTB2, SNTG2, SNU13, SNUPN, SNX1, SNX11, SNX13, SNX15, SNX16, SNX17, SNX18, SNX2, SNX21, SNX22, SNX24, SNX25, SNX3, SNX30, SNX33, SNX4, SNX5, SNX6, SNX7,
SNX8, SOAT1, SOBP, SOCS1, SOCS2, SOCS3, SOCS5, SOCS6, SOCS7, SOD1, SOD2, SOHLH2, SON, SORBS1, SORBS3, SORT1, SOS1, SOS2, SOST, SOWAHB, SOWAHC, SOWAHD, SOX12, SOX15, SOX18,
SOX2, SOX21, SOX6, SOX7, SOX8, SOX9, SP1, SP110, SP2, SP3, SP4, SP5, SP6, SP8, SPA17, SPACA6, SPACA9, SPAG1, SPAG16, SPAG4, SPAG5, SPAG7, SPAG8, SPAG9, SPANXB1,
SPAST, SPATA1, SPATA12, SPATA13, SPATA20, SPATA24, SPATA2L, SPATA33, SPATA4, SPATA7, SPATS2, SPATS2L, SPCS2, SPCS3, SPDL1, SPECC1, SPECC1L, SPEF2, SPEG, SPESP1, SPG21, SPHK1, SPHK2, SPIDR, SPIN1,
SPIN3, SPINT1, SPINT2, SPIRE1, SPMAP2L, SPMIP4, SPMIP8, SPNS2, SPOCD1, SPOP, SPOPL, SPOUT1, SPPL2A, SPPL2B, SPPL3, SPR, SPRED1, SPRED2, SPRED3, SPRING, SPRY1, SPRY2, SPRY3, SPRY4, SPRYD3,
SPRYD4, SPRYD7, SPSB1, SPSB2, SPSB3, SPSB4, SPTAN1, SPTB, SPTBN1, SPTBN4, SPTLC1, SPTLC2, SPTSSA, SPTSSB, SPTY2D1, SQLE, SQOR, SQSTM1, SRA1, SRC, SRCAP, SRCIN1, SRD5A1, SRD5A3, SREBF1,
SREBF2, SRF, SRFBP1, SRGAP1, SRGAP2, SRGAP3, SRI, SRM, SRP14, SRP54, SRP68, SRP72, SRP9, SRPK1, SRPK3, SRPRA, SRPX, SRR, SRRD, SRRM1, SRRM2, SRRM3, SRRM5, SRRT, SRSF1,
SRSF11, SRSF2, SRSF3, SRSF4, SRSF5, SRSF7, SS18, SS18L1, SS18L2, SSBP1, SSBP2, SSBP3, SSBP4, SSH1, SSH2, SSH3, SSR1, SSR3, SSTR5, SSX2IP, ST13, ST20, ST3GAL1, ST3GAL2, ST3GAL3,
ST3GAL4, ST3GAL5, ST3GAL6, ST6GAL1, ST6GALNAC4, ST6GALNAC6, ST7L, ST8SIA4, ST8SIA5, STAC, STAC2, STAG2, STAG3, STAMBPL1, STAP2, STARD10, STARD13, STARD3, STARD4, STARD5, STARD7, STARD8, STARD9, STAT1, STAT2,
STAT3, STAT4, STAT6, STAU1, STEAP3, STEEP1, STIL, STIM2, STIMATE, STIMATE-MUSTN1, STIP1, STK10, STK11, STK11IP, STK17A, STK17B, STK24, STK25, STK26, STK3, STK32B, STK32C, STK35, STK38, STK38L,
STK4, STK40, STKLD1, STMN1, STMN3, STMP1, STN1, STOM, STOML1, STON1, STOX2, STPG2, STRA6, STRADA, STRADB, STRBP, STRC, STRIP2, STRN, STRN3, STRN4, STT3A, STT3B, STUB1, STUM,
STX10, STX11, STX12, STX16, STX16-NPEPL1, STX18, STX1B, STX2, STX3, STX4, STX5, STX6, STX7, STXBP1, STXBP2, STXBP3, STXBP4, STXBP5, STXBP5L, STYK1, STYX, SUB1, SUCLA2, SUCLG2, SUCO,
SUFU, SUGP2, SUGT1, SULT1A1, SULT4A1, SULT6B1, SUMO1, SUN1, SUN2, SUOX, SUPT16H, SUPT20H, SUPT3H, SUPT4H1, SUPT5H, SURF1, SURF2, SURF4, SURF6, SUSD2, SUSD3, SUSD4, SUV39H1, SUV39H2, SUZ12,
SV2B, SV2C, SVBP, SVIL, SVIP, SVOP, SWI5, SWT1, SYAP1, SYBU, SYCE1L, SYCE2, SYCE3, SYCN, SYCP2L, SYDE1, SYDE2, SYF2, SYK, SYN3, SYNC, SYNCRIP, SYNE1, SYNE2, SYNGAP1,
SYNGR2, SYNGR3, SYNGR4, SYNJ1, SYNJ2, SYNPO, SYNPO2, SYNRG, SYP, SYPL1, SYPL2, SYS1, SYS1-DBNDD2, SYT11, SYT12, SYT14, SYT17, SYT2, SYT5, SYT6, SYT7, SYT9, SYTL1, SYTL2, SYVN1,
SZRD1, SZT2, TAB1, TAB2, TAB3, TAC3, TACC1, TACC2, TACO1, TADA1, TADA2B, TADA3, TAF10, TAF1B, TAF1D, TAF3, TAF4, TAF4B, TAF5, TAF5L, TAF6, TAF6L, TAF8, TAF9, TAF9B,
TAFA2, TAFA4, TAGLN2, TAMALIN, TAMM41, TANC1, TANGO6, TANK, TAOK1, TAOK2, TAOK3, TAP1, TAPBP, TARBP2, TARDBP, TARS1, TARS2, TARS3, TAS1R1, TASOR, TASOR2, TATDN2, TATDN3, TAX1BP1, TAX1BP3,
TBC1D1, TBC1D10A, TBC1D10B, TBC1D13, TBC1D14, TBC1D15, TBC1D16, TBC1D17, TBC1D19, TBC1D2, TBC1D22A, TBC1D22B, TBC1D23, TBC1D25, TBC1D2B, TBC1D30, TBC1D31, TBC1D32, TBC1D4, TBC1D5, TBC1D8, TBC1D9, TBCA, TBCB, TBCC,
TBCCD1, TBCD, TBCE, TBCEL, TBK1, TBKBP1, TBL1X, TBL1XR1, TBL2, TBL3, TBP, TBPL1, TBX18, TBX20, TBX21, TBX3, TBX4, TBXA2R, TC2N, TCAF1, TCAF2C, TCAIM, TCAP, TCEA1, TCEA2,
TCEANC2, TCERG1, TCF12, TCF19, TCF25, TCF3, TCF4, TCF7, TCF7L1, TCF7L2, TCFL5, TCIRG1, TCOF1, TCP1, TCP11L1, TCP11L2, TCTA, TCTN1, TDH, TDP1, TDP2, TDRD3, TDRKH, TDRP, TEAD1,
TEAD2, TEAD3, TEAD4, TEC, TECPR1, TECPR2, TECR, TEDC1, TEDC2, TEF, TEFM, TENM3, TENT2, TENT4A, TENT4B, TENT5A, TENT5B, TENT5C, TEP1, TEPSIN, TERF1, TERF2, TESK1, TESK2, TESMIN,
TET2, TET3, TEX10, TEX14, TEX2, TEX22, TEX261, TEX264, TEX30, TEX38, TEX9, TFAM, TFAP2A, TFAP4, TFB1M, TFB2M, TFCP2, TFCP2L1, TFDP1, TFDP2, TFE3, TFEB, TFG, TFPT, TFR2,
TFRC, TGFB1, TGFBR1, TGFBR3, TGFBR3L, TGIF1, TGIF2, TGM2, TGOLN2, TGS1, THADA, THAP1, THAP10, THAP11, THAP12, THAP2, THAP3, THAP6, THAP7, THAP8, THAP9, THBD, THBS3, THBS4, THEM4,
THEM6, THOC2, THOC5, THOC6, THOP1, THRA, THRAP3, THRB, THSD1, THUMPD1, THUMPD2, THUMPD3, THYN1, TIA1, TIAM1, TIAM2, TICAM1, TICAM2, TICRR, TIFA, TIGAR, TIGD1, TIGD3, TIGD4, TIGD5,
TIGD7, TIMCC, TIMELESS, TIMM10, TIMM13, TIMM17B, TIMM21, TIMM44, TIMM50, TIMM8A, TIMM8B, TIMM9, TIMMDC1, TIMP1, TIMP2, TIMP3, TINAGL1, TINCR, TINF2, TIPARP, TIPE1, TIPE2, TIPIN, TIPRL, TJAP1,
TJP1, TJP2, TJP3, TK1, TK2, TKFC, TKT, TLCD1, TLCD2, TLCD3B, TLE1, TLE2, TLE3, TLE4, TLE5, TLE6, TLK1, TLK2, TLL2, TLN1, TLNRD1, TLR5, TM2D1, TM2D2, TM2D3,
TM4SF4, TM7SF2, TM7SF3, TM9SF1, TM9SF3, TM9SF4, TMA7, TMBIM1, TMBIM4, TMBIM6, TMC4, TMC6, TMCC1, TMCC2, TMCC3, TMCO4, TMCO6, TMED1, TMED10, TMED3, TMED4, TMED5, TMED7, TMEFF1, TMEM101,
TMEM102, TMEM105, TMEM106B, TMEM106C, TMEM107, TMEM11, TMEM116, TMEM120A, TMEM120B, TMEM121B, TMEM123, TMEM126A, TMEM126B, TMEM127, TMEM130, TMEM131, TMEM131L, TMEM132B, TMEM132E, TMEM134, TMEM135, TMEM138, TMEM141, TMEM143, TMEM144,
TMEM147, TMEM14A, TMEM14B, TMEM14C, TMEM150A, TMEM158, TMEM160, TMEM161B, TMEM163, TMEM164, TMEM165, TMEM167A, TMEM167B, TMEM168, TMEM169, TMEM17, TMEM170A, TMEM170B, TMEM171, TMEM177, TMEM178B, TMEM179B, TMEM18, TMEM181, TMEM183A,
TMEM184A, TMEM184C, TMEM185A, TMEM185B, TMEM186, TMEM187, TMEM191B, TMEM191C, TMEM192, TMEM198, TMEM200A, TMEM200B, TMEM201, TMEM208, TMEM209, TMEM217, TMEM219, TMEM221, TMEM222, TMEM223, TMEM231, TMEM234, TMEM237, TMEM242, TMEM243,
TMEM245, TMEM248, TMEM25, TMEM250, TMEM253, TMEM255B, TMEM256, TMEM256-PLSCR3, TMEM26, TMEM263, TMEM267, TMEM278, TMEM37, TMEM38A, TMEM39A, TMEM39B, TMEM41A, TMEM41B, TMEM43, TMEM45A, TMEM47, TMEM50B, TMEM51, TMEM52, TMEM53,
TMEM59, TMEM59L, TMEM60, TMEM62, TMEM63A, TMEM63C, TMEM64, TMEM65, TMEM68, TMEM69, TMEM70, TMEM74, TMEM79, TMEM82, TMEM86A, TMEM87A, TMEM87B, TMEM9, TMEM91, TMEM92, TMEM94, TMEM97, TMOD3, TMPO, TMPPE,
TMPRSS2, TMSB10, TMSB15A, TMSB15B, TMTC1, TMTC2, TMTC4, TMUB1, TMUB2, TMX1, TMX2, TMX4, TNFAIP1, TNFAIP2, TNFAIP3, TNFAIP8, TNFRSF10B, TNFRSF10D, TNFRSF11A, TNFRSF12A, TNFRSF13B, TNFRSF13C, TNFRSF14, TNFRSF19, TNFRSF1A,
TNFRSF1B, TNFRSF21, TNFRSF6B, TNFSF9, TNIK, TNIP1, TNIP2, TNK2, TNNC2, TNNI3, TNNI3K, TNNT1, TNPO3, TNRC6A, TNRC6B, TNRC6C, TNS1, TNS2, TNXB, TOB1, TOB2, TOE1, TOGARAM1, TOLLIP, TOM1,
TOM1L1, TOM1L2, TOMM20, TOMM22, TOMM34, TOMM40, TOMM6, TONSL, TOP1, TOP1MT, TOP2B, TOP3A, TOP3B, TOP6BL, TOR1A, TOR1AIP1, TOR1B, TOR2A, TOX, TOX4, TP53BP1, TP53BP2, TP53I13, TP53INP1, TP53INP2,
TP53TG5, TP73, TPBG, TPBGL, TPCN1, TPD52, TPD52L2, TPH2, TPM1, TPM2, TPM3, TPM4, TPMT, TPP1, TPP2, TPPP, TPPP3, TPRA1, TPRG1L, TPRKB, TPRN, TPRX1, TPST1, TPST2, TPT1,
TRA2B, TRABD, TRABD2A, TRABD2B, TRADD, TRAF1, TRAF2, TRAF4, TRAF5, TRAF6, TRAFD1, TRAIP, TRAK1, TRAK2, TRAM1, TRAM2, TRAPPC1, TRAPPC10, TRAPPC13, TRAPPC14, TRAPPC2, TRAPPC2B, TRAPPC2L, TRAPPC3, TRAPPC4,
TRAPPC6A, TRAPPC9, TRAV27, TRDMT1, TRERF1, TREX1, TREX2, TRIB1, TRIB2, TRIB3, TRIM11, TRIM13, TRIM21, TRIM23, TRIM24, TRIM25, TRIM26, TRIM27, TRIM28, TRIM29, TRIM33, TRIM35, TRIM36, TRIM37, TRIM39,
TRIM41, TRIM45, TRIM46, TRIM47, TRIM5, TRIM56, TRIM59, TRIM62, TRIM67, TRIM7, TRIM9, TRIO, TRIOBP, TRIP10, TRIP12, TRIP13, TRIP4, TRIQK, TRIR, TRMT1, TRMT112, TRMT1L, TRMT2A, TRMT2B, TRMT44,
TRMT5, TRMT6, TRMT9B, TRNAU1AP, TRNP1, TRNT1, TRO, TROAP, TRPA1, TRPC3, TRPC4, TRPM2, TRPM4, TRPT1, TRPV2, TRPV6, TRRAP, TRUB2, TSC1, TSC2, TSC22D1, TSC22D3, TSC22D4, TSEN2, TSEN34,
TSEN54, TSG101, TSGA10, TSHZ2, TSHZ3, TSKU, TSLIG1, TSLIG3A, TSLIG3C, TSLP, TSN, TSNARE1, TSNAX, TSNAX-DISC1, TSNAXIP1, TSPAN1, TSPAN10, TSPAN12, TSPAN13, TSPAN14, TSPAN15, TSPAN17, TSPAN2, TSPAN3, TSPAN31,
TSPAN32, TSPAN5, TSPAN7, TSPAN9, TSPOAP1, TSPYL1, TSR3, TSSC4, TSSK3, TST, TSTD1, TSTD2, TTBK2, TTC12, TTC16, TTC17, TTC19, TTC21A, TTC21B, TTC23, TTC23L, TTC27, TTC28, TTC3, TTC31,
TTC33, TTC34, TTC38, TTC39A, TTC39B, TTC39C, TTC4, TTC5, TTC6, TTC7A, TTC9, TTC9C, TTF2, TTK, TTL, TTLL1, TTLL12, TTLL4, TTLL5, TTLL6, TTLL9, TTPAL, TTYH1, TTYH2, TTYH3,
TUBA1A, TUBA1B, TUBA1C, TUBA4A, TUBB, TUBB2A, TUBB2B, TUBB3, TUBB4A, TUBB4B, TUBG1, TUBG2, TUBGCP2, TUBGCP3, TUBGCP6, TUFM, TUFT1, TULP3, TUSC1, TUSC3, TUT1, TUT4, TUT7, TVP23B, TWF1,
TWF2, TWIST1, TWNK, TWSG1, TXLNA, TXN2, TXNDC11, TXNDC12, TXNDC15, TXNDC16, TXNDC17, TXNDC5, TXNL1, TXNL4A, TXNL4B, TXNRD1, TXNRD2, TXNRD3, TYK2, TYMS, TYRO3, TYW1, TYW1B, TYW3, TZMP1,
U2AF1L4, U2SURP, UACA, UAP1L1, UBA1, UBA2, UBA3, UBA5, UBA52, UBA6, UBAC1, UBAC2, UBALD1, UBALD2, UBAP1, UBAP2, UBAP2L, UBB, UBC, UBE2A, UBE2B, UBE2D1, UBE2D2, UBE2D3, UBE2E1,
UBE2E2, UBE2E3, UBE2G1, UBE2H, UBE2J1, UBE2J2, UBE2L3, UBE2L5, UBE2M, UBE2N, UBE2O, UBE2Q1, UBE2Q2, UBE2R2, UBE2S, UBE2T, UBE2V2, UBE2W, UBE2Z, UBE3A, UBE3B, UBE3C, UBE3D, UBE4B, UBFD1,
UBIAD1, UBL4A, UBL5, UBL7, UBN2, UBP1, UBQLN2, UBQLN4, UBR2, UBR3, UBR4, UBR5, UBR7, UBTD1, UBTD2, UBTF, UBXN1, UBXN11, UBXN2A, UBXN2B, UBXN6, UBXN7, UCHL5, UCK2, UCKL1,
UCP2, UFD1, UFL1, UFM1, UFSP1, UGCG, UGDH, UGP2, UGT8, UHRF1, UHRF2, UIMC1, ULBP1, ULBP2, ULBP3, ULK1, ULK3, ULK4, UMAD1, UNC119, UNC13B, UNC45A, UNC5A, UNC5B, UNC5C,
UNC79, UNC93B1, UNCX, UNG, UNKL, UPF1, UPF2, UPF3A, UPK3B, UPK3BL1, UPP1, UPP2, UQCC2, UQCR11, UQCRC2, UQCRH, UQCRQ, URB1, URB2, URGCP, URGCP-MRPS24, URI1, URM1, UROD, USB1,
USE1, USF1, USF3, USO1, USP1, USP11, USP12, USP14, USP15, USP19, USP20, USP22, USP24, USP25, USP27X, USP28, USP3, USP30, USP31, USP32, USP33, USP34, USP35, USP36, USP37,
USP38, USP39, USP4, USP40, USP42, USP43, USP45, USP46, USP48, USP5, USP51, USP53, USP54, USP6NL, USP7, USP8, USP9X, USPL1, UST, UTP14A, UTP15, UTP18, UTP20, UTP23, UTP3,
UTP4, UTP6, UTRN, UVRAG, UVSSA, UXS1, VAC14, VAMP1, VAMP2, VAMP3, VAMP4, VAMP7, VANGL1, VANGL2, VAPA, VARS1, VARS2, VASN, VASP, VAT1, VAV2, VAX2, VCAN, VCF1, VCL,
VCPKMT, VDAC1, VDAC2, VDR, VEGFA, VEGFB, VEZF1, VEZT, VGF, VGLL3, VGLL4, VHL, VIM, VIPAS39, VIPR1, VIPR2, VKORC1, VKORC1L1, VLDLR, VMA12, VMA21, VMA22, VMAC, VMP1, VOPP1,
VPS13A, VPS13B, VPS26A, VPS26C, VPS28, VPS29, VPS35, VPS36, VPS37A, VPS37B, VPS37C, VPS37D, VPS41, VPS45, VPS4A, VPS4B, VPS51, VPS72, VPS8, VPS9D1, VRK1, VRK2, VRK3, VSIG10, VSIG10L,
VSIG8, VSIR, VSNL1, VSTM2L, VTA1, VTN, VWA3B, VWA5A, VWA5B2, VWA7, WAC, WARS1, WAS, WASF1, WASF2, WASF3, WASHC2A, WASHC2C, WASHC3, WASHC4, WASHC5, WASL, WBP1, WBP11, WBP1L,
WBP2, WBP4, WDCP, WDFY2, WDFY3, WDR1, WDR11, WDR12, WDR13, WDR17, WDR18, WDR19, WDR20, WDR25, WDR27, WDR3, WDR31, WDR36, WDR37, WDR38, WDR41, WDR43, WDR44, WDR45, WDR45B,
WDR47, WDR48, WDR53, WDR55, WDR59, WDR6, WDR62, WDR70, WDR73, WDR75, WDR76, WDR77, WDR81, WDR82, WDR83, WDR83OS, WDR87, WDR89, WDR90, WDR91, WDR93, WDSUB1, WDTC1, WEE1, WFS1,
WHAMM, WHR1, WHRN, WIPF2, WIPI1, WIPI2, WIZ, WNK1, WNK2, WNK3, WNT10A, WNT10B, WNT11, WNT2B, WNT5A, WNT5B, WNT6, WNT7B, WNT9A, WNT9B, WRAP53, WRAP73, WRN, WSB1, WSB2,
WSCD1, WSCD2, WT1, WTAP, WTIP, WWC1, WWC2, WWOX, WWP1, WWP2, WWTR1, XAB2, XIAP, XK, XKR4, XKR6, XKR7, XKRX, XPC, XPNPEP1, XPNPEP3, XPO1, XPO5, XPO6, XPO7,
XPOT, XPR1, XRCC1, XRCC2, XRCC3, XRCC4, XRCC6, XRRA1, XXYLT1, XYLB, XYLT1, YAF2, YAP1, YARS1, YARS2, YBEY, YBX2, YDJC, YEATS2, YES1, YIF1B, YIPF1, YIPF3, YIPF5, YJU2,
YJU2B, YKT6, YME1L1, YOD1, YPEL1, YPEL2, YPEL3, YPEL5, YRDC, YTHDC1, YTHDF1, YWHAB, YWHAE, YWHAG, YWHAH, YWHAQ, YWHAZ, YY1, YY1AP1, ZAR1L, ZBED1, ZBED11, ZBED4, ZBED6, ZBED8,
ZBTB1, ZBTB12, ZBTB16, ZBTB17, ZBTB18, ZBTB20, ZBTB22, ZBTB24, ZBTB25, ZBTB3, ZBTB32, ZBTB35, ZBTB37, ZBTB40, ZBTB41, ZBTB42, ZBTB43, ZBTB44, ZBTB45, ZBTB48, ZBTB49, ZBTB7A, ZBTB7B, ZBTB7C, ZBTB8A,
ZBTB8B, ZBTB9, ZC2HC1A, ZC3H10, ZC3H11A, ZC3H12A, ZC3H13, ZC3H14, ZC3H18, ZC3H3, ZC3H4, ZC3H6, ZC3H7A, ZC3H7B, ZC3HAV1, ZC3HC1, ZCCHC10, ZCCHC12, ZCCHC17, ZCCHC2, ZCCHC24, ZCCHC4, ZCCHC7, ZCRB1, ZCWPW1,
ZCWPW2, ZDHHC1, ZDHHC12, ZDHHC13, ZDHHC14, ZDHHC17, ZDHHC18, ZDHHC2, ZDHHC20, ZDHHC21, ZDHHC22, ZDHHC23, ZDHHC3, ZDHHC5, ZDHHC8, ZDHHC9, ZEB1, ZER1, ZFAND1, ZFAND2A, ZFAND2B, ZFAND3, ZFAND5, ZFAND6, ZFAT,
ZFC3H1, ZFHX2, ZFHX3, ZFP1, ZFP14, ZFP28, ZFP30, ZFP36, ZFP36L1, ZFP36L2, ZFP41, ZFP62, ZFP69, ZFP69B, ZFP90, ZFP91, ZFP91-CNTF, ZFPL1, ZFPM1, ZFTA, ZFTRAF1, ZFYVE1, ZFYVE19, ZFYVE21, ZGRF1,
ZHX1, ZHX1-C8orf76, ZHX3, ZIC2, ZIK1, ZKSCAN2, ZKSCAN3, ZKSCAN5, ZKSCAN8, ZMAT1, ZMAT2, ZMAT3, ZMIZ1, ZMIZ2, ZMPSTE24, ZMYM1, ZMYM2, ZMYM3, ZMYM4, ZMYM5, ZMYM6, ZMYND10, ZMYND11, ZMYND12, ZMYND19,
ZNF10, ZNF121, ZNF133, ZNF134, ZNF136, ZNF140, ZNF142, ZNF143, ZNF146, ZNF148, ZNF155, ZNF16, ZNF160, ZNF17, ZNF174, ZNF18, ZNF180, ZNF181, ZNF184, ZNF189, ZNF195, ZNF197, ZNF200, ZNF205, ZNF207,
ZNF211, ZNF214, ZNF215, ZNF217, ZNF219, ZNF221, ZNF223, ZNF226, ZNF227, ZNF229, ZNF233, ZNF239, ZNF24, ZNF248, ZNF25, ZNF251, ZNF254, ZNF256, ZNF260, ZNF263, ZNF267, ZNF268, ZNF274, ZNF276, ZNF277,
ZNF280B, ZNF280C, ZNF280D, ZNF282, ZNF283, ZNF285, ZNF287, ZNF292, ZNF296, ZNF3, ZNF302, ZNF316, ZNF318, ZNF319, ZNF321P, ZNF322, ZNF326, ZNF333, ZNF334, ZNF335, ZNF34, ZNF345, ZNF354A, ZNF358, ZNF367,
ZNF382, ZNF383, ZNF384, ZNF385A, ZNF385B, ZNF385C, ZNF391, ZNF394, ZNF395, ZNF396, ZNF397, ZNF398, ZNF404, ZNF408, ZNF410, ZNF414, ZNF420, ZNF423, ZNF425, ZNF43, ZNF432, ZNF433, ZNF436, ZNF438, ZNF44,
ZNF441, ZNF442, ZNF443, ZNF444, ZNF446, ZNF449, ZNF45, ZNF451, ZNF460, ZNF461, ZNF462, ZNF467, ZNF470, ZNF471, ZNF473, ZNF48, ZNF487, ZNF488, ZNF490, ZNF497, ZNF500, ZNF503, ZNF506, ZNF507, ZNF510,
ZNF511, ZNF511-PRAP1, ZNF514, ZNF516, ZNF517, ZNF518A, ZNF518B, ZNF521, ZNF524, ZNF525, ZNF526, ZNF527, ZNF536, ZNF540, ZNF548, ZNF550, ZNF555, ZNF557, ZNF558, ZNF561, ZNF562, ZNF563, ZNF564, ZNF565, ZNF566,
ZNF569, ZNF57, ZNF570, ZNF574, ZNF575, ZNF576, ZNF579, ZNF580, ZNF581, ZNF584, ZNF585B, ZNF592, ZNF593, ZNF594, ZNF596, ZNF599, ZNF600, ZNF605, ZNF607, ZNF611, ZNF616, ZNF621, ZNF622, ZNF624, ZNF627,
ZNF630, ZNF638, ZNF639, ZNF641, ZNF644, ZNF646, ZNF652, ZNF654, ZNF664, ZNF667, ZNF668, ZNF674, ZNF677, ZNF678, ZNF680, ZNF682, ZNF684, ZNF687, ZNF688, ZNF689, ZNF691, ZNF696, ZNF697, ZNF699, ZNF7,
ZNF70, ZNF700, ZNF701, ZNF703, ZNF706, ZNF708, ZNF709, ZNF71, ZNF710, ZNF711, ZNF713, ZNF721, ZNF736, ZNF74, ZNF740, ZNF747, ZNF75A, ZNF75D, ZNF76, ZNF761, ZNF764, ZNF765, ZNF766, ZNF768, ZNF77,
ZNF771, ZNF775, ZNF778, ZNF780B, ZNF783, ZNF784, ZNF786, ZNF787, ZNF790, ZNF791, ZNF793, ZNF799, ZNF8, ZNF800, ZNF805, ZNF808, ZNF813, ZNF816, ZNF821, ZNF823, ZNF83, ZNF836, ZNF839, ZNF84, ZNF841,
ZNF843, ZNF845, ZNF846, ZNF85, ZNF860, ZNF862, ZNF875, ZNF879, ZNF880, ZNF888, ZNF891, ZNFX1, ZNG1A, ZNHIT1, ZNHIT2, ZNHIT3, ZNHIT6, ZNRD2, ZNRF1, ZNRF2, ZNRF3, ZP3, ZPR1, ZRANB2, ZRANB3,
ZSCAN10, ZSCAN18, ZSCAN2, ZSCAN20, ZSCAN21, ZSCAN25, ZSCAN26, ZSCAN29, ZSCAN30, ZSCAN31, ZSCAN32, ZSCAN5A, ZSCAN9, ZSWIM1, ZSWIM3, ZSWIM4, ZSWIM6, ZSWIM7, ZSWIM8, ZSWIM9, ZWILCH, ZXDC, ZYG11A, ZYX, ZZEF1,
ZZZ3
